Organism: Homo sapiens
Source: GTRD 20.06 (part 3 of 4)
Method: at least one ChIP-seq meta-cluster of the factor in the promoter, -1000 to +100 bp from the transcription start site

Bound genes, continued:
KTN1-AS1, KXD1, KYAT1, KYAT3, L3HYPDH, L3MBTL1, L3MBTL2, L3MBTL3, LACC1, LACTB2, LACTB2-AS1, LAD1, LAMA3, LAMA5, LAMB1, LAMB3, LAMC1, LAMC2, LAMP1, LAMTOR1, LAMTOR2, LAMTOR3, LAMTOR4, LAMTOR5, LAMTOR5-AS1,
LANCL1, LANCL2, LAP3, LARGE1, LARGE1-AS1, LARP1, LARP1B, LARP4, LARP4B, LARP6, LARP7, LARS1, LARS2, LASP1, LATS1, LBH, LBHD1, LBR, LBX2, LCA5, LCA5L, LCDR, LCE3E, LCOR, LCORL,
LDAF1, LDB1, LDHA, LDLR, LEKR1, LEMD3, LENG1, LENG8, LENG8-AS1, LENG9, LEO1, LEPR, LEPROT, LEPROTL1, LERFS, LETM1, LETMD1, LFNG, LGALS1, LGALS8, LGALSL, LGMN, LGR4, LHFPL2, LHFPL6,
LHPP, LIAS, LIAT1, LIFR, LIG3, LIG4, LIMA1, LIMD1, LIMK1, LIMK2, LIMS1, LIN37, LIN52, LIN54, LIN7C, LIN9, LINC00240, LINC00339, LINC00365, LINC00467, LINC00471, LINC00472, LINC00612, LINC00620, LINC00629,
LINC00652, LINC00662, LINC00665, LINC00667, LINC00680, LINC00706, LINC00707, LINC00863, LINC00886, LINC00896, LINC00910, LINC00958, LINC01003, LINC01014, LINC01089, LINC01091, LINC01116, LINC01117, LINC01126, LINC01128, LINC01133, LINC01144, LINC01145, LINC01260, LINC01266,
LINC01273, LINC01278, LINC01315, LINC01347, LINC01356, LINC01359, LINC01409, LINC01411, LINC01431, LINC01465, LINC01503, LINC01535, LINC01547, LINC01569, LINC01607, LINC01635, LINC01730, LINC01778, LINC01779, LINC01844, LINC01852, LINC01970, LINC01990, LINC02018, LINC02098,
LINC02166, LINC02175, LINC02192, LINC02226, LINC02236, LINC02259, LINC02323, LINC02356, LINC02482, LINC02614, LINC02709, LINC02762, LINC02774, LINC02777, LINC02846, LINC02851, LINC02868, LINC02901, LINC02980, LINC02987, LINC03008, LINC03009, LINC03011, LINC03014, LINC03015,
LINC03052, LINC03065, LINC03100, LINS1, LIPA, LIPG, LIPT1, LIPT2, LITATS1, LIX1L-AS1, LLPH, LLPH-DT, LMAN1, LMAN2, LMAN2L, LMBR1, LMBR1L, LMBRD2, LMF1, LMF2, LMLN, LMNA, LMNB1, LMNB1-DT, LMNB2,
LMNTD2, LMO4, LMTK2, LNCATV, LNCOC1, LNCTAM34A, LNPEP, LNPK, LOC100130612, LOC100287808, LOC100288637, LOC100289230, LOC100419318, LOC100419928, LOC100422399, LOC100507053, LOC100507250, LOC100652758, LOC100996437, LOC100996660, LOC101927572, LOC101927609, LOC101927687, LOC101927702, LOC101927993,
LOC101928053, LOC101928335, LOC101928450, LOC101928893, LOC101928924, LOC101929106, LOC101929270, LOC101929408, LOC101929470, LOC101929566, LOC101929609, LOC102723324, LOC102723701, LOC102724023, LOC102724135, LOC105369147, LOC105369167, LOC105369187, LOC105369728, LOC105369885, LOC105370103, LOC105370532, LOC105370802, LOC105370921, LOC105371062,
LOC105371083, LOC105371430, LOC105372165, LOC105372295, LOC105372430, LOC105372480, LOC105372558, LOC105372705, LOC105372988, LOC105373496, LOC105373888, LOC105373974, LOC105374796, LOC105376060, LOC105376805, LOC105377134, LOC105378305, LOC107984643, LOC107984948, LOC107985532, LOC107986277, LOC115308161, LOC122526780, LOC124900193, LOC124900275,
LOC124900291, LOC124900339, LOC124900372, LOC124900430, LOC124900559, LOC124901355, LOC124901405, LOC124901990, LOC124902280, LOC124902453, LOC124902769, LOC124903031, LOC124903587, LOC124903629, LOC124903667, LOC124903956, LOC124904039, LOC124904048, LOC124904137, LOC124904154, LOC124904411, LOC124904522, LOC124904631, LOC124904642, LOC124904695,
LOC124904890, LOC124904917, LOC124905013, LOC124906712, LOC124907725, LOC124909376, LOC127814295, LOC390332, LOC730098, LOH12CR2, LONP1, LONP2, LONRF1, LOXL1, LOXL1-AS1, LPAR2, LPCAT1, LPCAT2, LPCAT3, LPCAT4, LPIN2, LPP, LPXN, LRAT, LRATD1,
LRBA, LRCH3, LRCH4, LRFN4, LRIF1, LRIG1, LRIG2, LRIG2-DT, LRP1, LRP10, LRP11-AS1, LRP12, LRP2BP, LRP3, LRP4-AS1, LRP6, LRPAP1, LRPPRC, LRR1, LRRC14, LRRC23, LRRC27, LRRC28, LRRC37A3, LRRC37A5P,
LRRC37B, LRRC40, LRRC41, LRRC42, LRRC43, LRRC45, LRRC46, LRRC47, LRRC49, LRRC57, LRRC58, LRRC59, LRRC73, LRRC75B, LRRC8A, LRRC8B, LRRC8C, LRRC8C-DT, LRRC8E, LRRD1, LRRFIP2, LRRK1, LRRK2, LRSAM1, LSG1,
LSM1, LSM10, LSM11, LSM12, LSM14A, LSM14B, LSM2, LSM3, LSM4, LSM5, LSM6, LSM7, LSM8, LSP1P4, LSR, LSS, LTA4H, LTAP1, LTBP1, LTBP3, LTBP4, LTBR, LTN1, LTV1, LUC7L,
LUC7L3, LURAP1L, LUZP1, LXN, LYN, LYPD3, LYPD5, LYPLA1, LYPLA2, LYPLAL1, LYPLAL1-DT, LYRM1, LYRM2, LYRM7, LYRM9, LYSET, LYSMD1, LYSMD3, LYSMD4, LYST, LZTR1, LZTS2, M6PR, MACC1, MACF1,
MACIR, MACO1, MACROD1, MACROH2A1, MAD1L1, MAD2L1BP, MAD2L2, MADCAM1, MADD, MAEA, MAF, MAF1, MAFB, MAFF, MAFG, MAGEF1, MAGI1, MAGI2, MAGI2-AS3, MAGI3, MAGIX, MAGOHB, MAGT1, MAIP1, MAK16,
MALAT1, MALL, MALSU1, MALT1, MAML1, MAN1A1, MAN1A2, MAN1B1, MAN1B1-DT, MAN2A1, MAN2A2, MAN2B2, MAN2C1, MANBAL, MANEA-DT, MANF, MANSC1, MAP1A, MAP1LC3B, MAP1S, MAP2, MAP2K1, MAP2K2, MAP2K3, MAP2K4,
MAP2K5, MAP2K5-DT, MAP2K7, MAP3K1, MAP3K11, MAP3K12, MAP3K13, MAP3K14, MAP3K2, MAP3K20, MAP3K21, MAP3K3, MAP3K4, MAP3K4-AS1, MAP3K5, MAP3K6, MAP3K7, MAP3K8, MAP3K9, MAP3K9-DT, MAP4, MAP4K1, MAP4K2, MAP4K3, MAP4K3-DT,
MAP4K4, MAP7D1, MAP9, MAPDA, MAPK10, MAPK14, MAPK1IP1L, MAPK3, MAPK6, MAPK6-DT, MAPK7, MAPK8, MAPK8IP3, MAPK9, MAPK9-DT, MAPKAP1, MAPKAPK3, MAPKBP1, MAPRE2, MAPT, MARCHF3, MARCHF5, MARCHF6, MARCHF6-DT, MARCHF7,
MARCKS, MARK1, MARK3, MARS1, MARS2, MARVELD1, MARVELD2, MAST2, MAST4, MASTL, MAT2A, MAT2B, MATCAP2, MATN3, MAU2, MAVS, MAX, MAZ, MB21D2, MBD1, MBD2, MBD3, MBD3L1, MBD4, MBD5,
MBD6, MBL1P, MBLAC2, MBOAT1, MBOAT2, MBOAT7, MBTD1, MBTPS1, MBTPS2, MCAM, MCAT, MCC, MCCC2, MCEE, MCFD2, MCIDAS, MCM2, MCM3, MCM3AP, MCM3AP-AS1, MCM4, MCM5, MCM8, MCM8-AS1, MCMBP,
MCMDC2, MCOLN3, MCPH1, MCPH1-DT, MCRIP1, MCRIP2, MCRS1, MCTP2, MCTS2, MCU, MCUB, MDFI, MDFIC, MDGA1, MDH1, MDH1B, MDH2, MDM2, MDM4, ME2, ME3, MEA1, MEAF6, MEAK7, MECOM,
MED1, MED11, MED12, MED13, MED14, MED15, MED16, MED17, MED18, MED19, MED20, MED21, MED22, MED23, MED24, MED25, MED27, MED28, MED28-DT, MED29, MED4, MED6, MED7, MEF2A, MEF2D,
MEGF8, MEGF9, MEIG1, MEIS1, MEIS2, MELK, MELTF-AS1, MEMO1, MEMO1P4, MEN1, MEPCE, MESD, MESP1, METAP1, METAP1D, METAP2, Metazoa_SRP, METTL1, METTL14, METTL14-DT, METTL15, METTL16, METTL17, METTL21A, METTL22,
METTL23, METTL25, METTL26, METTL27, METTL2A, METTL2B, METTL3, METTL6, METTL8, METTL9, MEX3A, MEX3C, MFAP3, MFF, MFF-DT, MFGE8, MFN1, MFN2, MFSD11, MFSD2A, MFSD8, MGA, MGAT1, MGAT2, MGAT4B,
MGAT5, MGME1, MGMT, MGRN1, MGST3, MHENCR, MIA2, MIA3, MIB1, MIB2, MICA, MICAL1, MICAL2, MICAL3, MICALL1, MICALL2, MICB, MICOS10, MICOS10-DT, MICOS13, MICU1, MICU2, MICU3, MID2, MIDEAS,
MIDEAS-AS1, MIDN, MIEN1, MIER1, MIER3, MIF4GD, MIF4GD-DT, MIGA1, MIGA2, MIIP, MILIP, MILR1, MIMS1, MINDY1, MINDY2, MINDY2-DT, MINDY3, MIPEP, MIPEPP3, MIR1289-1, MIR141, MIR152, MIR153-1, MIR1538, MIR181A2HG,
MIR191, MIR1915, MIR193BHG, MIR200C, MIR200CHG, MIR205HG, MIR2113HG, MIR22HG, MIR301B, MIR3143, MIR3153, MIR3178, MIR3180-5, MIR3188, MIR3190, MIR320A, MIR345, MIR34AHG, MIR3613, MIR3678, MIR378D2HG, MIR3913-1, MIR3936HG, MIR4258, MIR4279,
MIR4449, MIR4453HG, MIR4458HG, MIR4466, MIR4470, MIR4479, MIR4482, MIR4497, MIR4515, MIR4519, MIR4522, MIR4530, MIR4638, MIR4664, MIR4674, MIR4710, MIR4727, MIR4733, MIR4733HG, MIR4754, MIR4757, MIR4795, MIR5087, MIR5091, MIR5188,
MIR548AL, MIR5588, MIR5684, MIR5695, MIR5696, MIR574, MIR6080, MIR6089, MIR6090, MIR638, MIR6508, MIR6781, MIR6790, MIR6860, MIR7155, MIR762, MIR762HG, MIR7845, MIR933, MIRLET7I, MIS12, MIS18A, MISFA, MITD1, MITF,
MIX23, MKI67, MKLN1, MKLN1-AS, MKNK1, MKNK2, MKRN1, MKRN2, MKRN2OS, MKS1, MLEC, MLF2, MLH1, MLH3, MLKL, MLLT10, MLST8, MLX, MLXIP, MMAB, MMACHC, MMADHC, MMD, MMP14, MMP15,
MMP24OS, MMS19, MMS22L, MMUT, MN1, MNAT1, MND1, MNMIP1, MNT, MOB1A, MOB1B, MOB3A, MOB3C, MOB4, MOCOS, MOCS1, MOCS2, MOCS2-DT, MOCS3, MOGS, MON1A, MON1B, MON2, MORC2, MORF4L1,
MORF4L2, MORN1, MORN2, MORN4, MORN5, MOSPD1, MOSPD2, MOSPD3, MOV10, MOV10L1, MPC1, MPDU1, MPDU1-AS1, MPDZ, MPHOSPH10, MPHOSPH6, MPHOSPH8, MPHOSPH9, MPI, MPND, MPP3, MPPE1, MPV17, MPV17L, MPV17L2,
MPZ, MPZL2, MPZL3, MR1, MRFAP1L1, MRFAP1L2, MRM1, MRM2, MROH6, MRPL1, MRPL10, MRPL11, MRPL13, MRPL14, MRPL15, MRPL16, MRPL17, MRPL18, MRPL19, MRPL2, MRPL20, MRPL20-AS1, MRPL22, MRPL24, MRPL27,
MRPL3, MRPL30, MRPL32, MRPL33, MRPL34, MRPL35, MRPL36, MRPL37, MRPL38, MRPL39, MRPL4, MRPL40, MRPL42, MRPL43, MRPL44, MRPL46, MRPL47, MRPL48, MRPL49, MRPL50, MRPL51, MRPL52, MRPL53, MRPL54, MRPL55,
MRPL58, MRPL9, MRPS10, MRPS11, MRPS12, MRPS14, MRPS16, MRPS18A, MRPS2, MRPS21, MRPS22, MRPS23, MRPS25, MRPS27, MRPS28, MRPS30, MRPS30-DT, MRPS31, MRPS31P5, MRPS33, MRPS34, MRPS35, MRPS5, MRPS6, MRPS7,
MRPS9, MRRF, MRS2, MSANTD2, MSANTD2-AS1, MSANTD3, MSANTD4, MSH2, MSH3, MSH5, MSH6, MSI2, MSL1, MSL2, MSL3, MSL3P1, MSMO1, MSRB1, MST1, MST1R, MSTO1, MT1E, MT1F, MT1X, MT2A,
MTA2, MTA3, MTAP, MTARC2, MTBP, MTCH1, MTCH2, MTCL1, MTCL2, MTCP1, MTERF1, MTERF2, MTERF3, MTERF4, MTF1, MTF2, MTFMT, MTFR1, MTFR1L, MTG1, MTG2, MTHFD1, MTHFD1L, MTHFD2, MTHFD2L,
MTHFR, MTHFS, MTHFSD, MTIF3, MTLN, MTM1, MTMR10, MTMR12, MTMR2, MTMR3, MTMR9, MTMR9LP, MTNAP1, MTO1, MTOR, MTR, MTRES1, MTREX, MTRF1, MTRFR, MTRR, MTSS1, MTTP, MTX2, MUL1,
MUS81, MUTYH, MVD, MVK, MX1, MXD1, MXD4, MXI1, MXRA7, MYBBP1A, MYBL2, MYC, MYCBP, MYCBP2, MYD88, MYDGF, MYH10, MYH9, MYH9-DT, MYL11, MYL12A, MYL5, MYL6, MYL6B-AS1, MYLIP,
MYNN, MYO10, MYO18A, MYO19, MYO1B, MYO1C, MYO1E, MYO5A, MYO6, MYO9A, MYO9B, MYOM2, MYORG, MYPOP, MYSM1, MZT2A, MZT2B, N4BP2, N4BP2L2, NAA20, NAA25, NAA30, NAA35, NAA38, NAA40,
NAA50, NAA50P2, NAA60, NAA80, NAALADL1, NAB1, NAB2, NABP1, NABP2, NACA, NACA4P, NADK2, NADSYN1, NAE1, NAGA, NAGK, NAGLU, NAGPA, NAGS, NAIF1, NALF2, NAMPT, NAMPT-AS1, NANOS3, NANS,
NAP1L1, NAP1L4, NAPA, NAPB, NAPEPLD, NAPG, NAPRT, NARF, NARF-AS2, NARS1, NARS2, NAT1, NAT10, NAT9, NAV2, NAXD, NAXE, NBAS, NBDY, NBEAL2, NBN, NBPF1, NBPF11, NBPF12, NBPF15,
NBPF25P, NBPF26, NBPF3, NBPF9, NBR2, NCAPD2, NCAPD3, NCAPG, NCAPG2, NCAPH, NCAPH2, NCBP1, NCBP3, NCDN, NCEH1, NCK1, NCK1-DT, NCKAP5L, NCKIPSD, NCLN, NCOA1, NCOA2, NCOA3, NCOA4, NCOA5,
NCOA6, NCOA7, NCOR1, NCOR2, NCS1, NDC1, NDE1, NDEL1, NDFIP1, NDFIP2, NDFIP2-AS1, NDOR1, NDRG1, NDRG2, NDRG3, NDST1, NDST2, NDUFA10, NDUFA11, NDUFA12, NDUFA2, NDUFA3, NDUFA6, NDUFA6-DT, NDUFA9,
NDUFAB1, NDUFAF1, NDUFAF2, NDUFAF3, NDUFAF6, NDUFAF7, NDUFAF8, NDUFB1, NDUFB10, NDUFB2, NDUFB5, NDUFB6, NDUFB8, NDUFB9, NDUFC2, NDUFC2-KCTD14, NDUFS1, NDUFS2, NDUFS3, NDUFS4, NDUFS6, NDUFS7, NDUFS8, NDUFV1, NDUFV1-DT,
NDUFV2, NDUFV2-AS1, NDUFV3, NEAT1, NECAB3, NECAP1, NECAP2, NECTIN1, NECTIN2, NECTIN4, NEDD1, NEDD4L, NEDD8, NEDD8-MDP1, NEIL1, NEIL3, NEK3, NEK4, NEK7, NEK8, NEK9, NELFA, NELFB, NELFCD, NELFE,
NEMF, NEMP1, NEMP2, NEMP2-DT, NENF, NEO1, NEPRO-AS1, NET1, NETO2, NEU1, NEU3, NEURL2, NEURL4, NFAT5, NFATC3, NFATC4, NFE2L1, NFE2L1-DT, NFE2L2, NFE2L3, NFIB, NFIB-AS1, NFIL3, NFKB1, NFKB2,
NFKBIA, NFKBIB, NFKBID, NFKBIL1, NFKBIZ, NFRKB, NFS1, NFU1, NFX1, NFXL1, NFYA, NFYB, NFYC, NGDN, NGLY1, NHEJ1, NHERF1, NHLRC1, NHLRC2, NHLRC3, NHP2, NHSL1, NIBAN2, NICN1, NIF3L1,
NIFK, NIN, NINJ1, NINJ2-AS1, NIP7, NIPA1, NIPA2, NIPAL1, NIPAL2, NIPBL, NIPSNAP1, NIPSNAP2, NISCH, NIT1, NKAIN4, NKILA, NKIRAS1, NKIRAS2, NKRF, NKTR, NKX2-1, NKX2-4, NKX3-1, NLE1, NLGN2,
NLK, NLRC5, NLRP1, NLRX1, NMD3, NME1, NME4, NME7, NMNAT3, NMRAL1, NMRK1, NMT1, NMT2, NMU, NNT, NOA1, NOAZFP, NOB1, NOC2L, NOC3L, NOC4L, NOCT, NOL10, NOL12, NOL3,
NOL4L, NOL7, NOL8, NOL9, NOLC1, NOM1, NOP10, NOP14, NOP16, NOP2, NOP53, NOP56, NOP58, NOP9, NOPCHAP1, NOSIP, NOTCH1, NOTCH2, NOTCH2NLA, NOX4, NOXA1, NOXO1, NPAS1, NPAT, NPC1,
NPC2, NPDC1, NPHP1, NPHP3, NPHP3-ACAD11, NPHP3-AS1, NPHP4, NPIPB2, NPL, NPM1, NPRL2, NPRL3, NPW, NQO1, NQO1-DT, NQO2, NQO2-AS1, NR1H3, NR2C1, NR2C2, NR2F2, NR2F6, NR3C1, NR3C2, NR4A2,
NRARP, NRAV, NRBF2, NRBP1, NRBP2, NRDC, NREP, NRF1, NRIP1, NRIP3-DT, NRP1, NRP2, NRSN2-AS1, NSA2, NSD1, NSD2, NSD3, NSFL1C, NSL1, NSMCE1, NSMCE1-DT, NSMCE2, NSMCE3, NSMCE4A, NSUN2,
NSUN4, NSUN5, NSUN6, NT5C, NT5C3A, NT5C3B, NT5DC1, NT5DC3, NT5E, NTAN1, NTAQ1, NTHL1, NTNG1, NTPCR, NUAK2, NUB1, NUBP1, NUCB1, NUCB1-AS1, NUCB2, NUCKS1, NUCLEOLIN, NUDC, NUDCD1, NUDCD2,
NUDCD3, NUDT1, NUDT12, NUDT13, NUDT16, NUDT16-DT, NUDT16L1, NUDT16L2P, NUDT19, NUDT21, NUDT22, NUDT4, NUDT5, NUDT6, NUDT7, NUDT8, NUDT9, NUF2, NUFIP2, NUMA1, NUP107, NUP133, NUP155, NUP160, NUP188,
NUP205, NUP214, NUP42, NUP43, NUP50, NUP50-DT, NUP54, NUP58, NUP62, NUP85, NUP88, NUP93, NUP93-DT, NUP98, NUPR1, NUSAP1, NUTF2, NUTM1, NUTM2A-AS1, NUTM2B-AS1, NXF1, NXN, NXPE3, NXT1, NXT2,
OARD1, OAS2, OAT, OAZ1, OAZ2, OAZ3, OBSL1, OCEL1, OCIAD1, OCLN, OCRL, ODAD1, ODAD3, ODAD4, ODC1, ODF2, ODF2L, ODR4, OFD1, OGA, OGDH, OGFOD1, OGFOD3, OGFRL1, OGG1,
OGT, OIP5, OIP5-AS1, OLA1, OLMALINC, OMA1, OPA1, OPA3, OPLAH, OPN3, ORAI1, ORAI3, ORC1, ORC3, ORC4, ORC5, ORC6, ORMDL1, ORMDL2, ORMDL3, OS9, OSBP2, OSBPL10, OSBPL11, OSBPL3,
OSBPL6, OSBPL7, OSBPL8, OSBPL9, OSCAR, OSCP1, OSER1, OSER1-DT, OSGEP, OSGEPL1, OSGEPL1-AS1, OSMR, OSR1, OSR2, OST4, OSTC, OSTF1, OSTM1, OTUB1, OTUD1, OTUD3, OTUD4, OTUD6B, OTUD6B-AS1, OTUD7B,
OTULIN, OTULIN-DT, OTX1, OVOL2, OXA1L, OXA1L-DT, OXLD1, OXR1, OXSM, OXSR1, P2RX4, P2RX6, P2RY2, P3H1, P3H3, P3H4, P4HA1, P4HA2, P4HB, P4HTM, PA2G4, PABIR1, PABIR2, PABPC1, PABPC1L,
PABPC4, PABPN1, PACC1, PACRG, PACRGL, PACS1, PACSIN2, PADI4, PAF1, PAFAH1B1, PAFAH1B2, PAFAH1B3, PAFAH2, PAG1, PAGR1, PAICS, PAK1, PAK1IP1, PAK4, PALB2, PALMD, PALS1, PALS2, PAN2, PAN3,
PANK1, PANK1-AS1, PANK2, PANK3, PANK4, PAPOLA, PAPOLG, PAPSS1, PAQR3, PAQR8, PARAIL, PARD6A, PARD6B, PARG, PARGP1, PARK7, PARL, PARN, PARP1, PARP12, PARP14, PARP16, PARP2, PARP3, PARP4,
PARP6, PARP9, PARS2, PARVA, PARVB, PATJ, PATL2, PAWR, PAWRP1, PAX5, PAX8, PAX8-AS1, PAXBP1, PAXBP1-AS1, PAXIP1, PBK, PBLD, PBRM1, PBX1, PBX2, PBX3, PCBP1, PCBP1-AS1, PCBP2, PCBP4,
PCCA, PCCB, PCDH19, PCDH7, PCDH9, PCED1A, PCED1B, PCF11, PCGF1, PCGF2, PCGF3, PCGF3-AS1, PCGF5, PCGF6, PCID2, PCIF1, PCK2, PCLAF, PCLO, PCM1, PCMT1, PCMTD1, PCMTD2, PCNA, PCNT,
PCNX1, PCNX3, PCNX4, PCNX4-DT, PCSK4, PCSK5, PCSK7, PCSK9, PCTP, PCYOX1, PCYT1A, PCYT1B, PDAP1, PDCD10, PDCD11, PDCD2, PDCD2L, PDCD4, PDCD5, PDCD6, PDCD6IP, PDCD7, PDCL3, PDE4D, PDE4D-AS1,
PDE4DIP, PDE6D, PDE7A, PDE8A, PDF, PDGFA, PDGFA-DT, PDGFB, PDGFC, PDHX, PDIA4, PDIA5, PDIA6, PDIK1L, PDK1, PDK3, PDLIM1, PDLIM2, PDLIM5, PDLIM7, PDP1, PDP2, PDPN, PDS5A, PDS5B,
PDSS2, PDXDC1, PDXK, PDZD11, PDZD2, PDZD8, PEAK1, PEBP4, PECR, PEDS1, PEDS1-UBE2V1, PELI1, PELO, PELO-AS1, PELP1, PELP1-DT, PEMT, PEPD, PER1, PER2, PES1, PET100, PET117, PEX1, PEX10,
PEX11A, PEX11B, PEX11G, PEX12, PEX13, PEX14, PEX16, PEX19, PEX2, PEX3, PEX6, PFDN1, PFDN2, PFDN4, PFDN5, PFDN6, PFKFB3, PFKFB3-AS1, PFKL, PFKM, PFKP, PFN1, PFN2, PFN4, PGAM1,
PGAM5, PGAP1, PGAP2, PGAP3, PGBD1, PGBD2, PGBD4, PGD, PGF, PGGT1B, PGK1, PGLS, PGLS-DT, PGM2, PGM2L1, PGM3, PGM5P2, PGP, PGRMC1, PGRMC2, PGS1, PHACTR2, PHACTR4, PHAF1, PHB1,
PHC1, PHC2, PHETA1, PHF11, PHF12, PHF13, PHF14, PHF19, PHF20L1, PHF21A, PHF23, PHF3, PHF5A, PHF6, PHF7, PHF8, PHGDH, PHIP, PHKA1, PHKB, PHKG2, PHLDA1, PHLDA3, PHLPP1, PHLPP2,
PHOSPHO2, PHPT1, PHRF1, PHTF1, PHTF2, PHYH, PHYKPL, PI4K2A, PI4KA, PIAS1, PIAS3, PICALM, PICART1, PIDD1, PIERCE1, PIERCE2, PIF1, PIGA, PIGB, PIGBOS1, PIGC, PIGF, PIGG, PIGH, PIGK,
PIGL, PIGN, PIGO, PIGO-AS1, PIGP, PIGS, PIGT, PIGU, PIGV, PIGW, PIGX, PIGZ, PIH1D1, PIK3C2A, PIK3C2B, PIK3C3, PIK3CA, PIK3CA-DT, PIK3CB, PIK3IP1, PIK3R3, PIM1, PIM3, PIN1, PIN1-DT,
PINX1, PIP4P1, PIP4P2, PIPOX, PIR, PISD, PITHD1, PITPNA-AS1, PITPNC1, PITRM1, PJA1, PJVK, PKD1, PKD2, PKIA, PKIB, PKIG, PKM, PKMYT1, PKN2, PKNOX1, PKP2, PLA2G12A, PLA2G4E-AS1, PLA2G6,
PLA2R1, PLAA, PLAC8, PLAG1, PLAGL2, PLAUR, PLBD2, PLCB2, PLCB4, PLCD3, PLCD4, PLCG1, PLCXD1, PLD2, PLD3, PLEC, PLEK2, PLEKHA3, PLEKHA5, PLEKHA8, PLEKHA8P1, PLEKHB2, PLEKHF2, PLEKHG1, PLEKHG4,
PLEKHG5, PLEKHH1, PLEKHH3, PLEKHJ1, PLEKHM1, PLEKHM1P1, PLEKHM3, PLGRKT, PLIN2, PLK1, PLK2, PLK3, PLK4, PLOD1, PLOD2, PLPBP, PLPP1, PLPP5, PLPP6, PLRG1, PLS1, PLS3, PLSCR1, PLSCR3, PLTP,
PLXNA2, PLXNB1, PLXNB2, PLXNB3, PMAIP1, PMEL, PMEPA1, PMF1, PMF1-BGLAP, PMM1, PMPCA, PMPCB, PMS1, PMS2CL, PMS2P3, PMS2P4, PMVK, PNKD, PNKP, PNMA1, PNMA8A, PNMT, PNO1, PNP, PNPLA1,
PNPLA3, PNPLA6, PNPLA8, PNPT1, PNRC1, PNRC1-DT, PNRC2, POC1A, POC5, PODNL1, POF1B, POFUT1, POFUT2, POFUT3, POFUT4, POGK, POGLUT1, POGLUT2, POLA1, POLA2, POLB, POLD1, POLD2, POLD3, POLD4,
POLDIP2, POLDIP3, POLE, POLE2, POLE3, POLE4, POLG, POLG-DT, POLG2, POLH, POLK, POLL, POLM, POLN, POLQ, POLR1A, POLR1B, POLR1C, POLR1E, POLR1H, POLR1HASP, POLR2B, POLR2C, POLR2D, POLR2E,
POLR2F, POLR2G, POLR2H, POLR2I, POLR2J, POLR2J3-UPK3BL2, POLR2J4, POLR2K, POLR2L, POLR2M, POLR3A, POLR3B, POLR3C, POLR3D, POLR3E, POLR3F, POLR3G, POLR3GL, POLR3K, POM121, POM121C, POMGNT1, POMP, POMT1, POMT2,
PON2, POP1, POP4, POP5, POP7, POR, PORCN, PORCN-DT, POT1, POU2F1, POU6F1, PPA1, PPA2, PPAN, PPAN-P2RY11, PPARD, PPARG, PPARGC1B, PPAT, PPCDC, PPCS, PPFIA3, PPFIA4, PPFIBP1, PPFIBP2,
PPHLN1, PPIA, PPIB, PPIC, PPID, PPIE, PPIEL, PPIG, PPIH, PPIL2, PPIL3, PPIL6, PPIP5K2, PPM1A, PPM1B, PPM1F, PPM1K, PPM1L, PPM1M, PPM1N, PPME1, PPOX, PPP1CA, PPP1CB, PPP1CC,
PPP1R11, PPP1R12A, PPP1R12A-AS1, PPP1R12B, PPP1R12C, PPP1R13B, PPP1R13B-DT, PPP1R14A, PPP1R14B, PPP1R14B-AS1, PPP1R15A, PPP1R15B, PPP1R16A, PPP1R2, PPP1R35, PPP1R3B, PPP1R3C, PPP1R3D, PPP1R3E, PPP1R3F, PPP1R42, PPP1R8, PPP2CA, PPP2CB, PPP2R1A,
PPP2R1B, PPP2R2A, PPP2R2D, PPP2R3A, PPP2R3B, PPP2R5A, PPP2R5B, PPP2R5D, PPP2R5E, PPP3CA, PPP3CA-DT, PPP3CB-AS1, PPP3CC, PPP3R1, PPP4C, PPP4R1, PPP4R2, PPP4R3A, PPP4R4, PPP5D1P, PPP6C, PPP6R1, PPP6R3, PPRC1, PPT1,
PPWD1, PQBP1, PRAF2, PRAG1, PRC1, PRCC, PRCD, PRDM1, PRDM10, PRDM11, PRDM15, PRDM2, PRDM4, PRDM8, PRDX1, PRDX2, PRDX4, PRDX5, PRDX6, PREB, PRECSIT, PRELID1, PRELID2, PRELID3A, PREP,
PREPL, PRICKLE2, PRICKLE3, PRIMPOL, PRKAA1, PRKAB1, PRKAB1-AS1, PRKACA, PRKACB, PRKAG1, PRKAG2, PRKAR1A, PRKAR2A, PRKAR2A-AS1, PRKCA, PRKCD, PRKCE, PRKCH, PRKCI, PRKCSH, PRKCZ, PRKCZ-DT, PRKD2, PRKD3, PRKD3-DT,
PRKDC, PRKG1-AS1, PRKN, PRKRA, PRKRIP1, PRKY, PRMT1, PRMT2, PRMT2IP, PRMT3, PRMT5, PRMT5-DT, PRMT7, PRMT9, PROCR, PROM2, PRORSD1P, PROSER1, PROSER2, PROSER2-AS1, PROSER3, PROX1, PROX1-AS1, PRPF18, PRPF31,
PRPF38A, PRPF38B, PRPF39, PRPF39-DT, PRPF4, PRPF40A, PRPF40B, PRPF6, PRPF8, PRPSAP1, PRPSAP2, PRR12, PRR13, PRR14L, PRR3, PRR5L, PRRC1, PRRC2A, PRRC2C, PRRG2, PRRT3-AS1, PRSS23, PRSS27, PRSS8, PRTFDC1,
PRUNE1, PRXL2B, PRXL2C, PSAT1, PSCA, PSD3, PSEN1, PSEN2, PSENEN, PSMA1, PSMA2, PSMA3, PSMA6, PSMA7, PSMB1, PSMB10, PSMB2, PSMB4, PSMB5, PSMB6, PSMB7, PSMB8, PSMB8-AS1, PSMB9, PSMC2,
PSMC3, PSMC4, PSMC5, PSMC6, PSMD1, PSMD11, PSMD12, PSMD13, PSMD14, PSMD14-DT, PSMD2, PSMD3, PSMD4, PSMD5, PSMD6, PSMD7, PSMD7-DT, PSMD8, PSMD9, PSME1, PSME3, PSME3IP1, PSME4, PSMF1, PSMG1,
PSMG2, PSMG3, PSMG4, PSPH, PSRC1, PSTK, PSTPIP1, PSTPIP2, PTAR1, PTBP1, PTBP2, PTBP3, PTCD1, PTCD2, PTCD3, PTCH1, PTDSS1, PTDSS2, PTER, PTGER4, PTGES2, PTGES2-DT, PTGES3, PTGES3L, PTGES3L-AARSD1,
PTGFRN, PTGR1, PTGR2, PTGR3, PTGS2, PTK2, PTK2B, PTK6, PTK7, PTMA, PTMS, PTOV1, PTP4A1, PTP4A3, PTPA, PTPDC1, PTPMT1, PTPN1, PTPN11, PTPN12, PTPN13, PTPN14, PTPN18, PTPN2, PTPN21,
PTPN23, PTPN23-DT, PTPN4, PTPRA, PTPRB, PTPRE, PTPRH, PTPRK, PTPRM, PTPRN, PTRH1, PTRH2, PTRHD1, PTS, PTTG1, PTTG1IP, PUF60, PUM1, PUM2, PUM3, PURA, PURB, PURG, PUS1, PUS10,
PUS3, PUS7, PUS7L, PVR, PVT1, PWP1, PWWP2A, PWWP3A, PXDN, PXMP2, PXMP4, PXN-AS1, PXT1, PXYLP1, PYCARD, PYCR1, PYCR2, PYGB, PYGL, PYGO2, PYM1, PYROXD1, PYROXD2, PYY, PYY2,
QARS1, QDPR, QKI, QNG1, QPCTL, QSER1, QSOX1, QTMAN, QTRT1, QTRT2, R3HCC1, R3HCC1L, R3HDM1, R3HDM4, RAB10, RAB11A, RAB11FIP1, RAB11FIP2, RAB11FIP3, RAB11FIP4, RAB11FIP5, RAB12, RAB13, RAB14, RAB18,
RAB1A, RAB20, RAB21, RAB22A, RAB23, RAB24, RAB25, RAB27A, RAB27B, RAB28, RAB29, RAB2A, RAB30, RAB30-DT, RAB31, RAB32, RAB33B, RAB33B-AS1, RAB34, RAB35, RAB35-AS1, RAB37, RAB3C, RAB3D, RAB3GAP1,
RAB3GAP2, RAB3IP, RAB3IP-DT, RAB40B, RAB40C, RAB4A, RAB4A-AS1, RAB4B, RAB5B, RAB5C, RAB5IF, RAB6A, RAB7A, RAB7B, RAB8B, RAB9A, RABAC1, RABEP2, RABEPK, RABGAP1, RABGAP1L, RABGAP1L-DT, RABGEF1, RABGGTA, RABGGTB,
RABL2A, RABL2B, RABL3, RABL6, RAC2, RAC3, RACK1, RAD1, RAD17, RAD21, RAD23A, RAD23B, RAD51B, RAD51C, RAD52, RAD54B, RAD54L, RAD9A, RAD9B, RAE1, RAET1G, RAF1, RAG1, RAI14, RALA,
RALBP1, RALGAPA1, RALGAPA2, RALGAPB, RALGDS, RALY, RAMAC, RAN, RANBP1, RANBP10, RANBP17, RANBP2, RANBP3, RANBP3-DT, RANBP6, RANBP9, RANGAP1, RAP1B, RAP1GDS1, RAP2A, RAP2B, RAP2C, RAP2C-AS1, RAPGEF2, RAPGEF3,
RAPGEF6, RAPGEFL1, RAPH1, RARA, RARB, RARG, RARS1, RARS2, RASA1, RASA2, RASAL2, RASD1, RASEF, RASGEF1A, RASGRF1, RASL11A, RASL11B, RASSF1, RASSF10, RASSF3, RASSF3-AS1, RASSF4, RASSF5, RASSF6, RASSF7,
RASSF8-AS1, RAVER1, RAVER2, RB1, RB1-DT, RB1CC1, RBAK, RBAK-RBAKDN, RBBP4, RBBP5, RBBP6, RBBP7, RBBP8, RBBP9, RBCK1, RBFA, RBFOX2, RBKS, RBL1, RBM12B, RBM12B-DT, RBM14, RBM14-RBM4, RBM15, RBM15-AS1,
RBM15B, RBM18, RBM19, RBM22, RBM25, RBM26, RBM26-AS1, RBM27, RBM27-POU4F3, RBM28, RBM3, RBM33, RBM33-DT, RBM34, RBM38, RBM39, RBM45, RBM47, RBM5, RBM6, RBM8A, RBMS1, RBMX, RBMX2, RBMXL1,
RBPMS, RBPMS-AS1, RBX1, RC3H1, RC3H1-DT, RC3H2, RCAN1, RCAN3, RCBTB2, RCC1, RCC1L, RCC2, RCCD1, RCE1, RCHY1, RCN1, RCN2, RCOR1, RCOR2, RCOR3, RDH10, RDH11, RDH13, RDH14, RDM1,
RDM1P5, RECQL5, REEP3, REEP4, REEP5, REEP6, REL, REL-DT, RELA, RELCH, RELL1, RELL2, RELT, REPS1, RER1, RERE, RERG, RESF1, REST, RETREG2, REV3L, REX1BD, REXO1, REXO2, REXO4,
RFC1, RFC2, RFC5, RFESD, RFFL, RFT1, RFTN1, RFWD3, RFX1, RFX2, RFX3, RFX7, RGCC, RGL1, RGL2, RGMB-AS1, RGP1, RGS10, RGS12, RGS2, RGS3, RGS5, RGS9BP, RHBDD2, RHBDD3,
RHBDF2, RHBDL2, RHCE, RHEB, RHNO1, RHOA, RHOB, RHOBTB2, RHOC, RHOD, RHOF, RHOG, RHOQ, RHOT1, RHOT2, RHPN2, RIBC1, RIBC2, RIC8A, RIC8B, RICTOR, RIDA, RILP, RIMKLB, RIMOC1,
RIMS2, RIN1, RING1, RINL, RINT1, RIOK1, RIOX1, RIOX2, RIPK1, RIPK2, RIPK4, RIPOR1, RITA1, RLF, RMC1, RMDN1, RMDN2, RMDN3, RMI1, RMI2, RMND1, RMND5B, RMP24, RMP64, RMRP,
RN7SK, RN7SKP11, RN7SKP114, RN7SKP175, RN7SL181P, RN7SL2, RN7SL521P, RN7SL525P, RN7SL832P, RNA5SP146, RNA5SP21, RNA5SP242, RNA5SP243, RNA5SP283, RNASE4, RNASEH2A, RNASEH2B, RNASEH2C, RND1, RND3, RNF10, RNF103, RNF103-CHMP3, RNF11, RNF111,
RNF114, RNF115, RNF121, RNF123, RNF128, RNF13, RNF130, RNF135, RNF138, RNF139, RNF139-DT, RNF14, RNF141, RNF144B, RNF145, RNF149, RNF166, RNF167, RNF168, RNF169, RNF170, RNF187, RNF19A, RNF19B, RNF207,
RNF213-AS1, RNF214, RNF215, RNF216, RNF217, RNF217-AS1, RNF220, RNF225, RNF227, RNF24, RNF25, RNF32, RNF32-DT, RNF34, RNF38, RNF4, RNF40, RNF41, RNF43, RNF44, RNF6, RNF8, RNFT1, RNFT1-DT, RNFT2,
RNGTT, RNH1, RNLS, RNMT, RNPEP, RNPS1, RNU11, RNU2-17P, RNU2-63P, RNU4-1, RNU4-2, RNU4ATAC, RNU5E-6P, RNU6-1, RNU6-8, RNU6-9, RNU6-92P, RNU6ATAC, RNU7-27P, RNVU1-14, RNVU1-15, RNVU1-18, RNVU1-21, RNVU1-22, RNVU1-24,
RNVU1-26, RNVU1-27, RNVU1-28, RNVU1-2A, RNVU1-3, RNVU1-31, RNVU1-4, RNY1, RO60, ROBO1, ROCK1, ROCK2, ROGDI, ROM1, ROMO1, ROPN1L, RORA-AS1, RP9, RP9P, RPA1, RPA2, RPAIN, RPAP1, RPAP2, RPAP3,
RPE, RPF2, RPGRIP1L, RPIA, RPL10, RPL10A, RPL10P15, RPL11, RPL12, RPL13, RPL13A, RPL13P5, RPL14, RPL15, RPL17, RPL17-C18orf32, RPL18, RPL18A, RPL19, RPL21, RPL22, RPL22L1, RPL23, RPL23AP7, RPL23AP79,
RPL23AP8, RPL23AP82, RPL26, RPL26L1, RPL26L1-AS1, RPL27, RPL27A, RPL28, RPL29, RPL3, RPL30, RPL31, RPL32, RPL32P3, RPL34, RPL34-DT, RPL35A, RPL36, RPL36A, RPL36A-HNRNPH2, RPL36AL, RPL37, RPL37A, RPL37A-DT, RPL38,
RPL39L, RPL4, RPL41, RPL5, RPL6, RPL7, RPL7A, RPL7L1, RPL8, RPL9, RPLP0, RPLP1, RPLP2, RPN1, RPP14, RPP25L, RPP30, RPP40, RPPH1, RPRD1A, RPRD1B, RPRD2, RPS10, RPS10-NUDT3, RPS11

Factor: INTS12 (integrator complex subunit 12)
